Organism: Homo sapiens
Source: Harmonizome dataset DISEASES Text-mining Gene-Disease Association Evidence Scores
Set type: disease
Association: gene-disease associations from automated text-mining of biomedical literature
Measurement: association by text-mining

Genes (1070):
POMC PRL PTH SST MEN1 TP53 KRAS HRAS INS TRH NRAS APC REN IGF1 GHRH MLH1 AIP GNAS PCNA SSTR5 MUC2 PTGS2 CYP11B2 MUTYH CRH
KCNJ5 SSTR2 PLAG1 CCND1 CHGA MUC6 LGALS3 MSH2 PRKAR1A MUC5B KRT7 GCG CTNNB1 TSHB TG GNRH1 CDH1 MKI67 APOLD1 CDC73 GAST PAX8 SSTR1 CDKN2A TSHR
KRT20 SYP RET GH1 IGF2 NR5A1 SMAD4 HMGA2 CDX2 CALCA SSTR3 HNF1A MUC1 MSH6 CDKN1B MIB1 LGR5 GSTA1 GSTA4 HSD3B1 CYP11B1 GSTA2 DRD2 GSTA3 KRT19
MMP7 ODC1 PDE11A CASR IAPP ADCY2 FHIT PPY PMS2 PTTG1 ENO2 GLUL CD44 MGMT SNED1 SSTR4 CYP21A2 ATP2B3 TGFBR2 ESR1 SMUG1 ERBB2 ALPG ALPP ALPL
SFRP2 LYZ G6PC1 NIT1 PLAGL2 GHRHR BAX CHGB TFF3 TGFB1 ATP1A4 AKT1 KRT8 EGFR PTEN HIGD1B NR0B1 HNF4A RASSF1 CDKN1A INHA HAS1 TRHR SULT2A1 GHSR
NR3C2 GPC3 BIRC5 VIP VEGFA MET PPARG FOXM1 IGFBP3 ESR2 CITED1 BCL2 GHR PLA2G2A PIK3CA GIP TERT PTPRN TPO RPS15 GAL SFRP1 REEP5 GLP1R DCC
CD34 CACNA1D PRKACA TFF1 CDK4 RWDD3 DNMT3B KRT14 PDE8B MMP9 PKM SCGN GSTP1 ABCC8 EPHB2 NDRG4 MTOR GHRL RB1 CASP3 WIF1 PGR BAG1 AMACR HPGD
CALB2 ZHX2 MC2R STAT3 FABP1 CYP1A1 HSD3B2 NKX2-1 OGG1 LEP AFP CEACAM1 BMPR1A CGB5 CPE MTHFR FGF2 GCK BCL2L11 BMP3 INSR FGFR4 GAPDH MMP2 VDR
AR FOS CGB3 CGB8 IL6ST AHR GGT1 GGT2P GIPR DNTT SLC2A2 ACTB GATA6 MLANA CHCHD7 MSH3 TBX19 TNC CGB7 CYP2B6 KRT5 PTCH1 FN1 NR3C1 ATP1A1
KLK3 ACTG1 PYGM DLK1 LTF PRKCA CEMIP SCG3 LGALS1 NFIB PTHLH FGF1 POLE SCG5 GNRHR ITGA2 TICAM2 GFAP PLAGL1 ASCL2 POU1F1 ADCYAP1 MYC ZNF135 JUN
CBX7 MDM2 PTPN3 HBA2 SRC CYP1A2 RASSF2 HLTF LHCGR STAR HBA1 NPS IL6 NR4A2 MCM2 TCEA1 GAD2 LCK GPX2 SCG2 NOTCH1 EPHX1 AVP LEPR TIMP1
PLAU NEUROD1 G6PD DAPK1 SLC26A4 OR2B3 CDKN2C CTSB HMGA1 CLDN7 CREB1 CALM1 SLC2A1 IRF6 HIF1A MIR21 SLC5A5 LIFR FASLG SPTA1 MRPS2 ALB CALM3 CALM2 B3GAT1
ACP3 FGD1 ZNF331 NEIL2 STK11 NCAM1 PGK1 CALCB TFF2 AXIN2 REG4 THADA PDX1 FSHB IGF1R NPPA TIMP3 FST PMS1 MIR31 RUNX3 PIDD1 BCL2L1 CTSE DNAH8
TSC2 NPY CEACAM6 PTGER4 SLC26A3 POLD1 FGFR2 CGA SLC16A1 CCK DEFA1B DEFA1 BSG KLF5 SMAD2 GSTM1 PPARA CDKN1C HIC1 HSD11B2 PKLR MYCL NR2F2 FSCN1 ZNF583
FGFR1 KRT18 TM7SF2 ADM SPP1 ALOX5 UGT1A6 WT1 KITLG SDHA PRKAR2B CSN1S1 PAM16 CLDN1 SEPTIN9 RASSF5 MMP1 AXIN1 PTGS1 RPL10A FFAR1 OR6X1 PRLHR TNS1 GRIP2
VIRMA KCNJ11 DIS3 SHH PRLR BMP4 GRP CD68 LCMT2 MUC17 CCND2 RAB3B WNT10A NMU CTSD MCM7 CNRIP1 GSTT4 GSTT1 CYP2A6 CNMD TMEFF2 CDX1 NPTX1 CDK2
CAMK2B IL1B S100A6 MTR ANXA10 TIMP2 PTER S100A1 AMN GOT2 CHST14 BUB1 FABP6 DEFA5 PRLH IGF2R GSTM2 FBXW7 DEFA6 MRPS31 BOLA2 BOLA2B DCLK1 FSHR MUC4
MRGBP GJA1 OSMR DIDO1 CLDN4 SDHD EDNRA SMO TNFSF10 ESRP1 HPGDS HGF TCFL5 EXOSC10 LATS1 RAB30 PDCD4 IGFBP1 ADAT2 PAX2 DDIT3 DNMT1 SCGB1A1 SFTPC CREM
SKP2 NTS ATXN7L1 CBLN3 CCNB1 ARPP21 STC1 CSH1 SLC6A7 GNAI2 PCSK1 SCRT1 SULT2B1 BTC RPS6KB1 CAMK2D FZD1 CDH2 RBM39 PPARD TLE2 CRABP1 PTPN21 GATA4 CLDN18
SDHB THRB DPF1 CSH2 LOX PROP1 FASN RAB5IF CAMK1 VHL ABCB1 ZAR1 CRHR1 NES CEACAM7 S100A4 CXCL12 IRS2 KLF4 MAML2 OLFM4 ADHFE1 G6PC2 STT3A ETS1
RNASEH2A CYP2E1 EPCAM PHACTR3 CRP EFR3A KLK1 EDN1 PROM1 PITX1 BEND4 GNA15 GLI1 EML2 LHB TXNRD2 PCSK2 EIF2AK3 BMP6 RPA1 SFRP5 DPP4 NR4A1 RAB2A HDAC2
ETV4 CCNB2 PIP NFIC TNF NFIX CCDC6 TAP1 CA7 ATP12A ATP4A PAX4 H3-7 UGT1A5 MMUT UGT1A10 DEFA4 UGT1A4 UGT2B7 MMP11 A4GNT NUDT1 KCNIP4 ESPL1 HEPHL1
PHB1 HMX1 EPS8 USP13 TYMP ACVR1B H3-3B H3-3A KLF10 CACNA1G HSD11B1 GNA11 PPIG F10 C1QBP ATP2A3 CPB1 RERG CXXC4 BYSL FTL FTH1 DLL1 HADH OTUD1
RPSA MYB CPZ UGT1A9 CD24 ZNF419 CYLD PLA2G1B ENPP7 SHBG NTHL1 PTPRJ ELF2 GJA4 DUOX2 GLB1 NFIA FLT1 PCDHG@ MNX1 S100A8 RASAL1 RAB3A MECOM CHST3
MUC3A RSRP1 FUT4 RTP2 SOD2 SYT4 GSK3B PLIN2 SNX19 VEGFC SAC3D1 KL SDR9C7 PTPN11 SLC30A10 CKS2 FCAR TEX30 CRTC1 IGFBP6 EBAG9 SLC5A8 FASTK ST6GALNAC5 SCGB3A1
PCIF1 PLAAT4 ATM AGL WNT6 AP2A1 TAC1 ZFP37 SDHC CCND3 FLAD1 MMP23B CAT SLC30A8 SERPINB1 FRZB KDR VSIG1 HEPACAM2 HDAC1 ATG7 SNAP23 MIR197 CYP17A1 UGT1A1
CYS1 EZH2 MRPL48 VWA2 PGLS ZNF773 PRKDC HEPN1 PPT1 CYP1B1 FOXI2 FAM163A TFPI2 UCN3 PTPRD FZD6 SPINK1 PRRC2C VILL NEIL3 PTPRR RAP1B CDH13 PSMD10 MIR214
GPX3 CPD DERL1 ACVR2A NDRG2 RNF34 GPX1 WNT3A S100A11 IGFBP2 ACE MDK TTR GPANK1 ICA1 SSR2 CDKN2D UGT1A7 NSF TWIST1 AGTR1 RAC1 FSCN3 KRT85 MPIG6B
REM2 TELO2 BUB1B NR1I3 RTL8C DAB2 NEUROG1 SOX17 CYB5A FCGBP DDA1 CTBP1 DECR1 SPARC CASP8 INHBB PHYHIPL PTGES PYGO2 ASCC3 HSPA4 MACROD1 CIB1 CSE1L GDF15
UCP2 MEX3C LGALS7 SYNGR2 TF RAP1GAP SMAD3 JAML PYGB SRY CCKBR ZGLP1 ELAVL1 PYGL KLK6 LRATD1 LGALS7B MTAP NDUFA8 PLG SYN1 IL36A PTPN12 CDH20 ENG
MCC FSCN2 NRARP PIAS1 IFNA21 GCM2 BMP2 CBLN4 MAPK8IP1 GALR1 SOX9 AREG TFPI FKBP1A GALR2 RNF175 EID2B CCN5 TBP MIR210 SLCO2A1 CDC42 FLCN LSM7 ECD
IGHG1 UFD1 NIPSNAP2 ATP5F1A HHIPL1 CP ZSCAN18 RFC2 TAS2R16 FIGNL1 RAC3 NRP1 S100A2 AQP8 BOK S100A9 SERPINA1 CXCL1 LCN2 KCNJ3 SELENOS PCDHGC3 PIM3 OSBPL1A MFSD1
FTHL17 PMEPA1 GPD2 SRL ZNF148 IRAG2 KCNK9 NAV3 COPS5 RASSF3 IFNA17 NAT2 PYGO1 GRIK4 NTSR1 TUBG2 CAMK2G DAP HLA-DMA NFE2L2 SI NF1 FOXF2 UGT1A8 RBCK1
SMAD7 CLEC2A BSPRY EFNA1 CDSN VRK3 CYP2C9 IGSF5 ATOH1 NAXE HUS1 GPX4 VGF NCOR1 ZNF516 CDKN2B HK1 CD59 TRPC6 CYP11A1 ADGRV1 SLC17A9 FGF7 CEL EIF3A
SYT7 SDCBP2 ALPK2 S100P PDGFB BMI1 RPS21 PAPOLG NECTIN3 ST8SIA1 VAMP2 MMP14 ASPH TLR4 AVPR1B CA9 GALR3 EREG JCAD RXRA BFAR DHODH PRRC2A VIL1 KCNJ15
FAM161B KRT24 RTRAF ACP6 RETREG1 LRIG2 FGD3 SRP72 INSM1 CROCC LYPD1 FOXO1 BGLAP PTOV1 SMAD9 SIRT1 ECEL1 GPX5 MINPP1 TPSG1 PRSS21 MOCS2 GJB2 WDR20 F8
B2M SCAMP3 SYT1 DCPS NAT1 GSN BMPR2 DUOX1 PAK1 TRAPPC4 ZNF146 IL1A ZNF217 UNC45A TAS2R38 REG3A MBD4 EPHX3 TIAM1 LRPAP1 ANKK1 SPEN RBM15 MIRLET7D IRS1
ASPG C8G DEFB105B ZG16B CRK NOXA1 NOD1 S100B CLEC4C PCBP1 SYT3 CLTRN CPA6 TXLNG NACA3P CALD1 B4GALT1 FURIN CDH4 AHRR VSX1 GLUD1 HDAC7 PDE3B GET3
SOX6 PRSS8 SV2C HMGN2 INHBA ERN1 PGPEP1 PSMB6 TNFRSF10B NMNAT2 YWHAB SHB GJD2 AMER1 CBLN1 SNTB2 SV2B TRPV2 SPDEF CD1C SPTBN2 CSPG4 CCL25 ENO3 ZFY
MUL1 KCNMA1 ISL1 STYX PRKCSH IBTK KCNJ4 PC PDHX POU2F2 PRDM2 SLC15A4 NKX2-2 TNFSF8 CLDN11 IRF1 TNFRSF6B LRRC25 FAM3B CALB1 LUZP4 MAPK8 BRD4 NPY2R ASGR2
SOCS6 SV2A NCK1 ELOVL5 NANOG NKX6-1 PDE1C SNAPIN MADD SERPINB2 ASGR1 P2RY1 LHX2 ATF4 UBE2I KRT17 SOX2 CD164 ZNF79 SLC8A2 CSN2 NLRP2 SALL4 STX1A RAPGEF4
PSMB5 HES6 CHN2 AK6 RNASE1 PROX1 RIMS1 GCGR KNL1 ITPR2 ARID1A POU2F1 SPOP ENPP2 GAN ZMPSTE24 GK ACTN4 HDAC4 FOXA2 EIF2AK2 ATXN10 SMS CLDN3 LALBA
HSPA5 CPN1 TXNIP VAMP8 NMNAT1 SYN2 EP300 GRIN1 IL1R1 PDHA1 WFDC2 HADHA PGM1 GRPR OGDH GRIN2D FFAR4 PAX6 GLIS3 HSPBP1

Gene set: adenoma
A neoplasm arising from the epithelium. It may be encapsulated or non-encapsulated but non-invasive. The neoplastic epithelial cells may or may not display cellular atypia or dysplasia. In the gastrointestinal tract, when dysplasia becomes severe it is sometimes called carcinoma in situ. Representative examples are pituitary gland adenoma, follicular adenoma of the thyroid gland, and adenomas (or adenomatous polyps) of the gastrointestinal tract.. A neoplasm arising from the epithelium. It may be encapsulated or non-encapsulated but non-invasive. The neoplastic epithelial cells may or may not display cellular atypia or dysplasia. In the gastrointestinal tract, when dysplasia becomes severe it is sometimes called carcinoma in situ. Representative examples are pituitary gland adenoma, follicular adenoma of the thyroid gland, and adenomas (or adenomatous polyps) of the gastrointestinal tract. (Experimental Factor Ontology, EFO_0000232)
